Organism: Macaca mulatta
Source: Gene Ontology annotations
Aspect: molecular function
Evidence codes: IBA biological aspect of ancestor; IEA electronic annotation

Genes annotated directly (3):
- POGLUT2 (protein O-glucosyltransferase 2): enables, IBA
- GLT8D1 (glycosyltransferase 8 domain containing 1): enables, IBA
- GLT8D2 (glycosyltransferase 8 domain containing 2): enables, IBA

Genes annotated directly: enables, IEA (4):
ALG6, GBA1, GBA2, POGLUT1

Further genes annotated to more specific terms (16):
- GYG2 (glycogenin 2)
- B3GLCT (beta 3-glucosyltransferase)
- EPM2A (EPM2A glucan phosphatase, laforin)
- GYS2 (glycogen synthase 2)
- UGT3A2 (UDP glycosyltransferase family 3 member A2)
- ALG5 (ALG5 dolichyl-phosphate beta-glucosyltransferase)
- ALG10 (ALG10 alpha-1,2-glucosyltransferase)
- PLOD3 (procollagen-lysine,2-oxoglutarate 5-dioxygenase 3)
- GYG1 (glycogenin 1)
- EXPH5 (exophilin 5)
- UGGT1
- UGGT2
- GYS1 (glycogen synthase 1)
- UGT3A1 (UDP glycosyltransferase family 3 member A1)
- UGCG
- ALG8 (ALG8 alpha-1,3-glucosyltransferase)

GO term: glucosyltransferase activity
Catalysis of the transfer of a glucosyl group to an acceptor molecule, typically another carbohydrate or a lipid.
Identifier: GO:0046527
Parent terms: is a hexosyltransferase activity
Child terms with annotated genes: dolichyl-phosphate-glucose-glycolipid alpha-glucosyltransferase activity (3); procollagen glucosyltransferase activity (1); alpha-1,4-glucan glucosyltransferase (NDP-glucose donor) activity (3); UDP-glucosyltransferase activity (15)
